Axonal cell, Embryo
Mus musculus, CellMarker 2.0

Papers: Insights into olfactory ensheathing cell development from a laser-microdissection and transcriptome-profiling approach. Glia 2020 (PMID 32857879)
Tissue: Embryo
Condition: normal

Marker genes (1):
- Tubb3 (tubulin, beta 3 class III): experiment (PMID 32857879)
